Organism: Rattus norvegicus
Source: Alliance of Genome Resources disease annotations
Evidence codes: IEA electronic annotation

Associated genes (1):
- Ikzf2 (IKAROS family zinc finger 2): implicated via orthology, IEA based on IKZF2 (Hsa)

Disease: immunodysregulation with variable immunodeficiency and autoimmunity
An immune system disease characterized by variable manifestations ranging from immunodeficiency, including recurrent respiratory infections and chronic fungal or viral infections often associated with lymphopenia and hypogammaglobulinemia, to features of a primary immune regulatory disorder, including autoimmunity, autoinflammation, lymphoproliferation, systemic lupus erythematosus, and EBV-associated hemophagocytic lymphohistiocytosis, that has material basis in putative loss-of-function mutation in the IKZF2 gene on chromosome 2q34.
Identifier: DOID:0070797
Synonyms: IMDIA; immunodysregulation with variable immunodeficiency and autoimmunity
Parent terms: is a autosomal dominant disease; is a autosomal recessive disease; is a immune system disease
